Organism: Mus musculus (genes given as human orthologs)
Source: ChEA3, literature ChIP-seq library
Content: genes bound by the factor in one published ChIP-seq study

Putative targets (1751):
AAAS AARS2 ABCC4 ABCD4 ABCG2 ABHD11 ABL1 ABL2 ACAP1 ACBD4 ACKR3 ACKR4 ACOT1 ACOT7 ACOT9 ACOX1 ACP6 ACSBG1 ACSL3 ACSL6 ACSS1 ACTC1 ACTN1 ACTR3B ACTRT2
ACTRT3 ADAM19 ADAM23 ADAMTS6 ADAP1 ADAT2 ADCY5 ADD1 ADD2 ADGRB2 ADGRV1 ADI1 ADIPOR2 ADNP ADRB3 AEBP1 AEBP2 AGER AGO1 AGO2 AGPAT5 AGTPBP1 AGTRAP AHCY AIRE
AKAP1 AKAP12 AKT1 AKTIP ALDH3A2 ALDH9A1 ALG13 ALG8 ALLC ALOXE3 ALX1 AMDHD2 AMFR ANK2 ANK3 ANKRD40 ANKRD46 ANKRD52 ANKRD6 ANO4 ANO6 ANP32A ANXA6 AOC2 AOC3
AP4B1 APOA2 APOBEC1 ARF6 ARHGAP17 ARHGAP21 ARHGAP28 ARHGAP5 ARHGEF10 ARHGEF19 ARID1A ARID5B ARMC10 ARMCX1 ARNT ARSA ASB4 ASB9 ASCL2 ASF1A ASIC4 ASIC5 ASNS ASTN1 ASXL1
ATCAY ATF3 ATF7IP ATG10 ATP10D ATP1B2 ATP2A3 ATP6V0A4 ATP6V1D ATP6V1F ATP8A1 ATPAF2 ATRN ATXN2 ATXN7L1 ATXN7L2 ATXN7L3 AURKB AXIN2 B3GNT4 B3GNT7 BACH1 BAIAP2L2 BARD1 BCAR3
BCAT1 BCL11A BCL11B BCL2 BCL2L11 BCL6 BDNF BDP1 BHLHA15 BLCAP BMAL1 BMI1 BMP4 BMPR1B BMPR2 BNIP1 BOLA3 BOLL BPHL BPIFC BRCA1 BRWD1 BTF3L4 BTN2A2 BUB1
C1GALT1 C1QA C1QTNF9 CACNA1D CACNA2D1 CACNB4 CADM2 CADM3 CADPS2 CALCA CALM1 CAMK1D CAMK2B CAMK2G CAMK2N1 CAMKV CANX CAPZA2 CAPZB CARD10 CASC3 CASP3 CASP7 CASQ1 CASQ2
CAST CASTOR3P CASZ1 CBLL1 CBR3 CBX1 CBX7 CBX8 CBY1 CC2D1B CCDC28B CCHCR1 CCN1 CCN2 CCN4 CCNA2 CCNC CCNI CD109 CD164 CD180 CD200R1 CD24 CD38 CDC123
CDC14B CDC42EP3 CDC42SE1 CDCA2 CDCA4 CDCA5 CDCA7 CDH1 CDH6 CDH7 CDK12 CDK19 CDK3 CDK5R1 CDK5R2 CDKL3 CDKN2A CDSN CDX1 CDX2 CDX4 CDYL CENPL CEP112 CEP135
CEP41 CEP95 CERT1 CFH CFP CGA CGGBP1 CHAF1A CHCHD1 CHD2 CHD7 CHMP5 CHN2 CHRNA4 CHRNA5 CHST10 CIDEA CITED2 CITED4 CKMT2 CLASP1 CLDN14 CLDN3 CLDN4 CLDN7
CLEC12A CLIP3 CLTC CMKLR2 CNGA1 CNGA3 CNN2 CNN3 CNNM3 CNOT10 CNOT12 CNOT2 CNOT9 CNR1 CNTN2 COL25A1 COL4A5 COL4A6 COL8A2 COMMD3 COPS3 COQ10A COQ2 COQ3 COQ5
COX10 COX11 COXFA4L2 CPNE5 CREB3 CRIP2 CRIPTO CRISPLD1 CRMP1 CROCC CRTAP CRTC2 CRYBA2 CRYZL1 CSNK1E CSPP1 CSRNP1 CST3 CSTF3 CTDSP2 CTNNA2 CTTNBP2 CUL2 CUX1 CXCL14
CXCR4 CXXC1 CXXC4 CXXC5 CYB5R1 CYSLTR1 DAB1 DAB2IP DACT1 DAG1 DALRD3 DARS2 DBF4 DCLRE1B DCLRE1C DCTN2 DCUN1D3 DDAH1 DDB2 DDC DDIT4 DDIT4L DDX42 DDX5 DEDD
DEFB1 DENND2C DEPTOR DET1 DFFB DGKB DGKE DGKG DGKQ DGKZ DHFR DHRS3 DHX32 DHX35 DHX40 DHX8 DIDO1 DIS3 DKK1 DLG1 DLGAP1 DLGAP3 DLK2 DLL1 DLL4
DLST DLX6 DMC1 DMTN DMXL1 DNAJB5 DNAJC14 DNAJC3 DNAJC6 DNMT3A DNMT3B DNMT3L DOCK5 DPF3 DPP6 DPPA2 DPPA3 DPPA4 DPPA5 DPYD DPYS DPYSL2 DPYSL5 DRC8 DST
DUOX1 DUOXA1 DUSP1 DUSP10 DUSP12 DUSP14 DUSP3 DUSP6 DVL2 DYNC1I2 DYNC1LI1 DYNLT5 DYRK3 DYSF DZIP1 E2F2 E2F3 EBF1 EBF3 EBI3 ECEL1 ECHDC2 ECI2 EDIL3 EDN2
EEF1B2 EEF2K EFNA5 EGLN3 EGR2 EHF EIF2B4 EIF2S1 EIF4A2 EIF5A ELAVL2 ELAVL4 ELL ELL2 ELMO1 ELOC ELOVL6 EMB EN2 ENAH ENC1 ENO1 ENO3 ENPP2 ENPP3
ENTPD1 EOMES EP400 EPB41L1 EPB41L3 EPC1 EPC2 EPHA1 EPHA2 EPHA3 EPHA4 EPHA7 EPHB4 EPHX2 EPN2 ERAS ERBB4 ESRP1 ETV1 ETV4 ETV5 EVC2 EVX1 EWSR1 EXO1
EXT1 EYA1 EZH2 FABP1 FABP3 FAH FAM110D FARS2 FASN FAT3 FBLIM1 FBLN5 FBXL13 FBXO15 FBXO40 FBXO7 FEM1B FEV FEZF2 FGD1 FGD4 FGD5 FGF12 FGF9 FGFBP1
FGFR2 FHIT FHL1 FIGNL1 FJX1 FLCN FLNB FLOT1 FLRT3 FLT1 FMN1 FMNL2 FN1 FNDC3A FNDC8 FOLH1 FOS FOXA1 FOXD2 FOXD3 FOXD4 FOXE3 FOXH1 FOXO3 FOXP1
FRAT2 FRMD4A FRMD6 FRS2 FRYL FSCN1 FST FSTL1 FTSJ3 FUBP3 FUNDC1 FUT9 FZD1 FZD10 FZD2 FZD7 FZD8 G6PC2 GABARAP GABPB1 GABPB2 GABRA1 GABRG1 GABRP GAD2
GADD45G GALNT1 GALNT16 GALR2 GAS1 GAS7 GBF1 GBP1 GBP5 GBX2 GCLM GCNT2 GCOM1 GDF3 GDI2 GDPD1 GEMIN7 GIGYF2 GIMAP1 GIMAP4 GIMAP5 GIP GJA1 GJB2 GJB3
GJB5 GJC1 GKAP1 GLI1 GLRA2 GLRX2 GLUD1 GLUL GNA13 GNA14 GNAT1 GNG13 GNGT2 GNPNAT1 GOLPH3 GPA33 GPBP1L1 GPC4 GPC6 GPD2 GPR142 GPR19 GPRC5B GPX4 GRAMD1A
GRAMD1B GRAMD2B GRAP2 GRIA3 GRIA4 GRID2 GRIK3 GRIK4 GRIP1 GRM4 GRM8 GRSF1 GSC GSE1 GSTA4 GSX1 GTF2B GTF3A GTF3C3 GTPBP1 GUCA2A GZF1 H1-1 H1-3 H1-5
H2AC11 H2AX H2BC15 H2BC3 H2BC6 H2BC7 H3C1 H3C11 H4C1 H4C11 H4C12 H4C4 H4C6 HACE1 HACL2 HADH HAL HAP1 HAS3 HASPIN HBP1 HBS1L HCK HDAC1 HDAC2
HDAC4 HDAC7 HDAC9 HDLBP HECA HECTD3 HEG1 HELZ HES3 HES6 HES7 HEXB HEXIM1 HHIP HIC2 HINT3 HIVEP1 HIVEP2 HIVEP3 HK2 HK3 HLF HMGA2 HMGB3 HMGCR
HMGN2 HMGN5 HMX2 HMX3 HNRNPD HNRNPDL HNRNPH1 HNRNPU HORMAD2 HOXA10 HOXA3 HOXA5 HOXA6 HOXA7 HOXA9 HOXB1 HOXB13 HOXB4 HOXB5 HOXB6 HOXC12 HOXC5 HOXD11 HOXD12 HOXD13
HOXD3 HPCAL4 HRH3 HS3ST3B1 HS6ST1 HS6ST2 HSD17B11 HSD17B7 HSP90AA1 HSP90AB1 HSPA1B HTR1B HVCN1 HYDIN IBTK ICE2 ICMT ID1 ID2 ID3 IDUA IER3 IER5L IFITM1 IFITM2
IFITM3 IFRD1 IFT56 IFT80 IGF1 IGF2BP1 IGF2BP3 IGFBP2 IGSF21 IKZF2 IKZF3 IL10 IL17D IL17RD IL20RA IL23A IL6ST IMPA2 INO80 INPPL1 INSM1 INTS6 INVS IP6K1 IQCC
IQCK IREB2 IRGM IRS1 IRS4 IRX2 ITGA1 ITGA3 ITGB1 ITGB3 ITGB3BP ITGB6 ITGB8 ITPK1 ITPKA ITSN1 IVD JADE2 JAG1 JAKMIP1 JAM2 JAM3 JARID2 JOSD1 JUN
KANK4 KAT2B KAT7 KCMF1 KCNAB3 KCND3 KCNH1 KCNMB2 KCNN2 KCNS3 KCNT2 KCTD18 KCTD2 KCTD3 KCTD4 KCTD6 KCTD9 KDM2A KDM2B KDM3A KDM3B KDM4B KDM4C KDM5C KDM6B
KHDRBS1 KIF11 KIF13A KIF13B KIF18A KIF21A KIF3A KIF5A KIFC3 KIRREL2 KIRREL3 KIT KLF12 KLF2 KLF7 KLF8 KLF9 KLHDC3 KLHDC7A KLHL15 KLHL21 KLHL32 KLHL34 KLHL5 KMO
KMT5B KNCN KPNB1 KRT12 KRT4 KRTAP13-1 KRTAP5-5 KRTDAP L1TD1 L3MBTL2 LACTB2 LAMA5 LAMC2 LAMC3 LAMP3 LANCL2 LARP7 LASP1 LATS2 LCK LCOR LDHAL6B LEF1 LEFTY1 LEFTY2
LEMD1 LETMD1 LGR4 LHX1 LIMA1 LIMK1 LIN28A LIPG LIPH LIX1 LMBRD2 LMO4 LMX1A LNPEP LONRF2 LPAR4 LPAR6 LPCAT4 LPIN3 LRCH4 LRIG3 LRP10 LRP2 LRP8 LRPAP1
LRRC2 LRRC34 LRRC40 LRRC41 LRRC42 LRRC59 LRRN2 LRRTM3 LTBR LUZP1 LY6E LY6G6C LY86 LYN LYRM1 LYSMD3 MACO1 MACROH2A2 MAD1L1 MAF MAFA MAFB MAGED2 MAGI1 MAK16
MAML1 MAN2C1 MANEA MAP2K5 MAP4K3 MAP4K4 MAP7D1 MAPK4 MAPKAP1 MAT2B MATN3 MAX MBTD1 MBTPS2 MCAT MCC MCF2 MCF2L MCUR1 MDFIC MDK MEA1 MED1 MEF2C MEF2D
MEIS1 MEOX2 MEPCE MESD METTL15 METTL6 MGAT2 MGAT4C MGAT5 MGAT5B MGST3 MID1IP1 MIDN MIX23 MKNK1 MLH3 MLLT1 MLLT10 MLLT11 MLLT6 MMP11 MMP14 MNT MNX1 MOAP1
MOB4 MOCOS MOG MPHOSPH6 MPZL1 MRGPRG MRGPRX2 MRM2 MRPL36 MRPL45 MRPS30 MRPS9 MRTFA MS4A10 MSH6 MSLN MTA3 MTARC2 MTCH2 MTFR1 MTHFD1L MTHFR MTRF1L MTSS1 MTUS1
MTX2 MUC1 MXD4 MYBL1 MYBL2 MYBPH MYC MYCBP MYCL MYCN MYEF2 MYF5 MYL6 MYNN MYO18A MYO1B MYO1C MYO1E MYOC N4BP2 NAB2 NACC2 NANOG NAP1L1 NBR1
NCAM1 NCAPH NCOA5 NCOR2 NDC1 NDEL1 NDUFB3 NDUFS1 NDUFS6 NDUFS7 NEDD4L NEFL NEK2 NEUROD1 NEUROG1 NFE2L1 NFE2L2 NFIA NFIB NFKBIA NFKBIL1 NFRKB NFYC NHSL1 NID2
NIPAL1 NKIRAS2 NKX1-2 NKX2-1 NKX2-2 NLE1 NMT2 NMU NNT NODAL NOL9 NOLC1 NOP56 NOTCH1 NPAS3 NPEPPS NPTX2 NPY6RP NQO2 NR0B1 NR4A2 NR4A3 NR6A1 NRAP NRARP
NRF1 NRIP1 NRSN1 NRXN2 NSD3 NSF NSMAF NSUN2 NSUN3 NT5C2 NT5C3A NT5E NTN1 NTNG1 NTRK2 NUB1 NUCKS1 NUDT1 NUDT3 NUDT5 NUDT7 NUFIP2 NUP153 NUP35 NUTM1
NXPH3 OGT OLFML2A OLIG1 OLIG2 OLIG3 OMA1 ONECUT1 ONECUT2 OSBPL3 OSBPL6 OSR2 OSTF1 OTOP1 OTUD7A OTUD7B OTX1 OTX2 OVOL2 P2RX2 P2RY12 PALM2AKAP2 PALS1 PAN2 PANK4
PANX3 PAPSS1 PAQR7 PARD3 PARP1 PARP14 PARP6 PATJ PATZ1 PAX2 PAX6 PAX7 PAX9 PBK PCBP1 PCDH8 PCDHGA9 PCDHGB5 PCDHGC5 PCOLCE2 PCSK1N PCYT1B PDE1A PDE8A PDE8B
PDGFA PDGFC PDGFRB PDHB PDIK1L PDLIM1 PDLIM5 PDPN PDYN PECAM1 PEF1 PEG10 PEX14 PEX3 PFN1 PGAP6 PGGHG PGK1 PGLS PGM3 PGRMC1 PHACTR1 PHC1 PHF13 PHF23
PHIP PHLDA1 PHOX2B PHTF2 PIAS1 PIGP PIK3C2B PIM1 PIM2 PIPOX PITPNC1 PITPNM2 PITX2 PKD2 PKIA PKN2 PKNOX1 PLA2G10 PLA2G2A PLA2G5 PLCD3 PLCG2 PLD4 PLEKHA1 PLEKHA7
PLEKHG3 PLEKHG5 PLIN2 PLIN3 PLLP PLP2 PLPP3 PLPP4 PLSCR1 PLXNA2 PM20D2 PMPCB POFUT3 POFUT4 POLDIP2 POLK POLR2A POLR2E PORCN POU2F1 POU2F3 POU3F2 POU5F1 POU6F1 PPA1
PPARGC1B PPCS PPHLN1 PPIG PPP1R15B PPP1R16A PPP1R9A PPP2R5C PPP2R5E PPP3CA PPP3R1 PPP6R3 PPT1 PRDM14 PRDM16 PRDM2 PRDX1 PREPL PRKAA2 PRKAB2 PRKCA PRKCQ PRKN PRMT8 PROX1
PROX2 PRR15L PRRC2A PRRG4 PRRX1 PRSS30P PRSS50 PSMA3 PSMB1 PSMC5 PTCH1 PTEN PTGR2 PTGS1 PTK7 PTMA PTP4A1 PTPN12 PTPN18 PTPN3 PTPRD PTPRF PTPRK PTPRN PTPRS
PTPRT PTTG1IP PURA QRSL1 RAB11FIP4 RAB23 RAB29 RAB2B RAB34 RAB38 RAB4A RABGAP1L RACGAP1 RAD21 RAI14 RAI2 RALGPS2 RAP1B RAPGEF1 RAPGEF5 RARA RARG RARS1 RASAL2 RASGRF2
RASSF1 RAX RBBP5 RBBP7 RBL1 RBM14 RBM17 RBPJ RCAN1 RCBTB1 RCC2 RCN1 RCOR1 REEP1 REEP3 REL RENBP REST REV3L REXO4 RFC5 RFFL RFX4 RGMA RGMB
RGS12 RGS16 RGS20 RHBDD3 RHD RHEB RHOBTB2 RHOF RHPN2 RIC8B RIF1 RIGI RIPK4 RIPPLY1 RLIM RNASE12 RND3 RNF10 RNF103 RNF135 RNF139 RNF144A RNF168 RNF182 RNF32
ROCK1 ROCK2 ROR1 RPAP1 RPE RPIA RPL13 RPL22L1 RPL23A RPL3 RPL36AL RPRM RPS15A RPS19 RPS24 RPS26 RSPO1 RSPO4 RTN1 RTN4 RTN4IP1 RTP4 RUNX2 RUSC2 RXFP2
RYBP SACS SALL3 SALL4 SAMD12 SAMM50 SAPCD1 SASH1 SATB1 SATB2 SAXO6 SCAF4 SCAMP1 SCAMP4 SCARB2 SCGB3A1 SCGN SCHIP1 SCN1A SCN3A SCN9A SCNN1A SCUBE3 SCYL1 SDHA
SDHB SDHD SDR16C5 SECISBP2 SEL1L2 SEMA3C SEMA3D SEMA3E SEMA4B SEMA5B SEMA6C SEMA6D SEPHS1 SERF1A SERTAD2 SESN1 SESN3 SET SETD5 SEZ6 SFRP1 SFTPD SFXN1 SGK1 SGMS1
SGO1 SH3GL1 SH3KBP1 SHF SHISA2 SHROOM3 SIPA1L1 SIRPA SIX2 SKAP2 SKIL SLC12A6 SLC12A8 SLC15A1 SLC16A2 SLC16A6 SLC19A3 SLC1A2 SLC1A5 SLC22A7 SLC23A2 SLC25A21 SLC25A25 SLC25A36 SLC25A40
SLC25A51 SLC29A1 SLC35A2 SLC35B4 SLC35D3 SLC37A1 SLC38A4 SLC39A10 SLC39A14 SLC39A3 SLC3A2 SLC43A1 SLC44A3 SLC44A4 SLC45A4 SLC4A11 SLC4A1AP SLC5A1 SLC5A11 SLC67A2 SLC6A14 SLC6A15 SLC6A4 SLC6A9 SLC7A3
SLC7A5 SLC7A7 SLC8B1 SLC9A2 SLC9A8 SLC9A9 SLCO2A1 SLCO5A1 SMAD7 SMARCA2 SMARCAL1 SMARCD1 SMARCD2 SMARCE1 SMC4 SMC6 SMG7 SMS SNAI1 SNAP25 SNAPC3 SNRK SNRPN SNURF SNX17
SOCS2 SOCS3 SOCS7 SOX11 SOX12 SOX2 SOX6 SOX7 SOX9 SP1 SP2 SP3 SP8 SP9 SPACA5 SPAG9 SPARC SPATS1 SPC24 SPECC1 SPEN SPIC SPIN1 SPIRE1 SPP1
SPRED1 SPRED2 SPRY2 SPRY4 SRC SRCIN1 SRD5A1 SRGAP1 SRGAP3 SRI SRM SRP14 SRP68 SRRM2 SRSF1 SRSF10 SRSF11 SSBP3 SSH2 ST7 STAC2 STAG1 STAG2 STAT4 STEAP2
STK17B STK38L STK39 STK40 STMN1 STMN2 STX16 STXBP4 STYXL2 SULF2 SUMO2 SUPT7L SYNE2 SYNGR1 SYPL2 SYT10 SYT11 SYT14 SYTL1 TAF12 TAF4 TAF8 TAGLN3 TAL1 TAL2
TANK TAS1R1 TAT TBC1D1 TBC1D13 TBC1D24 TBC1D9 TBCD TBL1X TBL1XR1 TBP TBX4 TCAM1P TCEA1 TCEA3 TCF3 TCF4 TCF7 TCL1A TDH TEAD1 TEC TECRL TENM4 TENT2
TEX264 TEX9 TFRC TGIF2 TGM2 TGM3 THAP2 THBS2 THRA THRB THSD1 THUMPD3 TICAM2 TIMD4 TIPARP TKTL2 TLE4 TLL2 TLN1 TLNRD1 TLX1 TM2D3 TMC5 TMEFF1 TMEM100
TMEM106A TMEM131 TMEM140 TMEM39A TMEM39B TMEM51 TMEM60 TMEM63A TMEM69 TMEM87B TMEM98 TMOD3 TMSB10 TNFAIP6 TNFAIP8 TNFRSF19 TNIP1 TNK2 TNRC6B TNRC6C TNS3 TOMM40L TOR1B TP53 TPBG
TPD52 TPK1 TPTE2 TRAF3IP2 TRAPPC3 TRERF1 TRH TRIB2 TRIB3 TRIM24 TRIM27 TRIM31 TRIM36 TRIM40 TRIM62 TRIM71 TRIM8 TRIT1 TRPM7 TSC2 TSC22D4 TSHZ2 TSPAN12 TSPAN13 TSPAN15
TSPAN6 TSPO TSSK3 TTC17 TTC3 TTC9 TTF1 TTLL4 TTN TTYH1 TUBB2B TVP23B TWSG1 TXNDC12 TYR TYRO3 UBB UBE2B UBE2I UBE2O UBE3C UBL3 UBR5 UBTF UCHL1
UCK2 UFM1 UHRF2 UNC119 UNC45B UNC5B UPP1 UPRT UQCRH URM1 USP1 USP13 USP43 USP44 USP48 USP49 UTF1 UTP18 UTRN VAMP1 VAV3 VCAN VDAC1 VEGFC VEZF1
VGLL1 VIT VPS26B VPS8 WAPL WDR44 WDR82 WEE1 WNT3A WNT8A WRAP53 WRAP73 WSB1 WWTR1 XIRP2 XKR9 XPO1 XPO4 XRN2 YARS2 YBX1 YJU2 YPEL2 YWHAQ ZBP1
ZBTB1 ZBTB16 ZBTB25 ZBTB33 ZBTB34 ZBTB37 ZBTB38 ZBTB39 ZBTB40 ZC3H6 ZC3H7A ZC3HAV1 ZCCHC8 ZCCHC9 ZCRB1 ZCWPW1 ZDHHC14 ZDHHC20 ZDHHC4 ZEB2 ZER1 ZFC3H1 ZFHX3 ZFHX4 ZFP3
ZFP36L1 ZFP42 ZFP57 ZFP62 ZFP64 ZFP69 ZFPL1 ZFR ZFYVE1 ZIC2 ZIC3 ZIC5 ZMAT3 ZMIZ1 ZMYND12 ZMYND15 ZMYND8 ZNF280C ZPBP ZPBP2 ZSCAN10 ZSCAN2 ZW10 ZWINT ZYG11B
ZZZ3

Experiment (factor, PMID, method, cell type, species): POU5F1 18347094 CHIPCHIP MESC MOUSE
